Organism: Danio rerio
Source: Alliance of Genome Resources disease annotations
Evidence codes: IEA electronic annotation

Associated genes (2):
- crb2a (crumbs cell polarity complex component 2a): implicated via orthology, IEA based on CRB2 (Hsa)
- crb2b (crumbs cell polarity complex component 2b): implicated via orthology, IEA based on CRB2 (Hsa)

Disease: focal segmental glomerulosclerosis 9
A focal segmental glomerulosclerosis that has material basis in an autosomal recessive mutation of the CRB2 gene on chromosome 9q33.3.
Identifier: DOID:0111134
Synonyms: FSGS9
Parent terms: is a autosomal recessive disease; is a focal segmental glomerulosclerosis
